Organism: Homo sapiens
Source: DSigDB
Evidence: kinase inhibitor profiling, Kinome Scan panel

Targets (21):
- EPHB6 (EPH receptor B6): Kd 860.0 nM
- FGR (FGR proto-oncogene, Src family tyrosine kinase): Kd 62.0 nM
- RIOK2 (RIO kinase 2): Kd 770.0 nM
- PDGFRA (platelet derived growth factor receptor alpha): Kd 190.0 nM
- MAP3K20 (mitogen-activated protein kinase kinase kinase 20): Kd 41.0 nM
- SRMS (src-related kinase lacking C-terminal regulatory tyrosine and N-terminal myristylation sites): Kd 21.0 nM
- ABL1 (ABL proto-oncogene 1, non-receptor tyrosine kinase): Kd 200.0 nM; Kd 940.0 nM; Kd 460.0 nM; Kd 510.0 nM
- LIMK2 (LIM domain kinase 2): Kd 620.0 nM
- SIK1 (salt inducible kinase 1): Kd 520.0 nM
- PDGFRB (platelet derived growth factor receptor beta): Kd 200.0 nM
- PTK6 (protein tyrosine kinase 6): Kd 48.0 nM
- RIPK2 (receptor interacting serine/threonine kinase 2): Kd 430.0 nM
- RAF1 (Raf-1 proto-oncogene, serine/threonine kinase): Kd 170.0 nM
- MAP2K4 (mitogen-activated protein kinase kinase 4): Kd 190.0 nM
- CDK19 (cyclin dependent kinase 19): Kd 700.0 nM
- NEK11 (NIMA related kinase 11): Kd 190.0 nM
- BRAF (B-Raf proto-oncogene, serine/threonine kinase): Kd 100.0 nM; Kd 330.0 nM
- MAP2K1 (mitogen-activated protein kinase kinase 1): Kd 550.0 nM
- TGFBR2 (transforming growth factor beta receptor 2): Kd 890.0 nM
- MAP2K5 (mitogen-activated protein kinase kinase 5): Kd 0.16 nM
- KIT (KIT proto-oncogene, receptor tyrosine kinase): Kd 400.0 nM; Kd 38.0 nM; Kd 180.0 nM

Compound: PLX-4720
